Transcription factor: PAX4 (paired box 4)
Species: Homo sapiens
Database: ChEA3 tissue library, lymphatic
Content: genes co-expressed with the factor in samples of this tissue

Co-expressed genes (300):
EIF4A1P7, RPSAP29, EEF1A1P33, AP000436.4, RP11-392P7.1, EEF1A1P17, RP11-941H19.2, NPM1P9, EEF1A1P4, RPL14P3, RPS3AP25, HNRNPA1P65, EEF1A1P22, RP11-14K2.1, EEF1A1P42, EEF1A1P13, EEF1A1P24, RPSAP2, RP11-302I18.1, RP3-486D24.1, RP11-342F17.1, RPL7AP58, EEF1A1P25, RPS2P35, RPSAP8,
RP11-84H6.1, RPL29P7, RPS3P6, RPS10P28, RP11-104D3.2, RPL13AP23, RPSAP15, AC004129.9, EIF2S2P2, RP11-200A13.2, PTMAP3, RP4-595K12.1, RPL17P41, RPL13P, RPS26P54, RPL12P35, RPL19P21, EEF1A1P8, RPL29P3, RP11-133K1.1, EEF1A1P11, RP11-534L20.4, RP11-522B15.1, RP11-494M8.1, RPS3AP44,
RP4-706A16.3, RPL23AP75, CCT5P2, RP11-462L8.2, NPM1P31, RPL7P44, RP3-375P9.2, RP11-8J23.1, CTD-2033A16.2, RP11-501C14.9, ARGFX, ARGFXP1, RPL21P111, RPS2P4, SAR1AP1, PGAM4, RP11-175P19.2, RPL21P1, RPL21P18, RPL31P49, RP11-419M24.5, RP11-134K13.2, KRT18P16, RPS11P7, WDR31,
EEF1A1P12, RPL12P17, RP11-568J23.1, RP5-878I13.1, RPSAP69, RPSAP49, CTNNA1P1, AC093698.1, RP11-561B11.1, MYL6P5, RPL3P9, COA5, RPL12P6, KRT18P68, RPSAP76, RPS4XP8, RPS10P27, RPL4P2, RPS18P12, IPO8P1, RPS6P22, RP11-533F5.2, RPL10AP2, KCNMB4, HNRNPA1P30,
RP11-53I6.1, EEF1A1P6, RP11-382N13.6, RPS18P6, PLEKHJ1, CTD-2063L20.1, EEF1A1P29, DSTNP4, PHB1P11, DACT3, SLC4A8, RPL29P33, CCT7P1, UBA52P7, RP11-778D9.4, PSMC1P10, SETP8, EEF1A1P20, MAPK9, EIF3LP1, RPL35AP35, BTBD10P1, RBBP4P4, RP11-146N23.1, XRCC6P3,
RPL7AP34, RPL7P15, CTA-351J1.1, VDAC1P7, RPL9P18, RP5-1106E3.1, GAPDHP38, S1PR3, RPL12P32, HMGB1P45, RPL7P10, RPS4XP2, MTRNR2L3, RP11-14C10.2, GAPDHP60, AC079834.1, POLR3A, PLCD4, ATP5F1AP2, RP11-256K7.1, RPL12P33, NPM1P18, RPSAP19, RPL21P9, RP11-259P15.3,
RPS7P10, SETSIP, EIF3CL, GPX1P2, RP11-159H22.1, FKRP, ADAM5, RPSAP61, TUBB1P1, RP11-320A16.1, RP11-685B14.1, DDX19A, TPT1P5, GAPDHP25, RPL3P3, RP11-7D5.2, RP11-592N21.1, RP11-516A11.1, EEF1A1P16, VDAC1P5, RBBP4P5, XRCC6P4, AC006539.2, RPL13AP20, NPM1P36,
AACS, CTD-2026G22.1, ASS1P10, AC068491.3, RBMXP1, SDCBPP3, RPS3AP52, CTD-2090I13.3, EEF1A1P19, RP11-752G15.4, SEPHS1P4, RP1-140J1.4, NACAP2, EIF4BP6, RPL7P12, DDX6P1, AC009414.1, AC009961.2, AC003080.4, FDPSP1, ANXA2P2, RPL21P11, AC009245.3, RPL5P18, RP11-297L17.6,
NF2, EEF1A1P28, RPL35AP33, AC073109.2, H4C16, RPS4XP6, AC073900.4, CLIC4P2, AK5, CH17-296N19.1, BLCAP, HNRNPA1P71, CTD-2161E19.1, RPL5P23, RPL7AP66, RP11-151F5.2, RPL12P13, EEF1GP5, RPL21P4, RPL7P33, MTRNR2L4, RPL23P2, RPL7P26, AC004692.5, RP11-1100L3.4,
AC010904.1, KRT18P58, RPSAP4, PRELID3BP3, RP11-140L24.4, TPM3P4, RP11-21C4.4, RPL5P24, RP11-416L21.1, AC019178.2, RP1-40G4P.1, RP11-438E8.2, RPL15P2, RPL7AP11, ADRB1, ACTG1P15, RPL3P1, RP11-219I21.1, RP11-193H5.2, MYL12AP1, HNRNPA1P58, COL8A1, FREM3, AC005262.4, NPM1P11,
IGKV1OR9-2, AC083873.4, CTB-47B8.5, YBX1P6, RPL10AP5, SLC25A5P7, GSTO3P, TNPO1P3, HSPA8P7, AF196972.4, HMGB1P13, ADCY9, RPL23AP57, HNRNPA1P55, RP11-267J23.1, NPM1P46, ST13P5, ATP6V1E1P1, HSPA8P1, GAPDHP2, RPS4XP18, RPS24P16, HNRNPA1P23, RPS4XP11, DHX9P1,
RBM17P3, HNRNPKP2, RP11-432F4.2, EEF1A1P38, GS1-44D20.1, EIF4BP3, AC093107.7, API5P1, SETP14, RPL7P59, RPS4XP1, RPS2P39, RPL21P134, RP1-292B18.1, HNRNPA1P18, DDB1, RPL35P1, RPS3AP26, RPL23AP71, KIAA0586, HTR1B, RP11-367G18.2, RP11-112J1.1, RP11-598O8.1, AC074121.4
